mitotic recombination
Gallus gallus, Gene Ontology annotations

The exchange, reciprocal or nonreciprocal, of genetic material between one DNA molecule and a homologous DNA region that occurs during mitotic cell cycles.

Identifier: GO:0006312
Parent terms: is a DNA recombination
Child terms with annotated genes: telomere maintenance via recombination (8); resolution of mitotic recombination intermediates (3)
Aspect: biological process
Evidence codes: IBA biological aspect of ancestor

Genes annotated directly: involved in, IBA (6):
RAD51, MSH2, MSH3, DMC1, RAD52, ERCC4

Further genes annotated to more specific terms (8):
EME1, GEN1, NSMCE2, RAD50, RAD51D, SMC5, SMC6, XRCC3
